# JQ021 (CCAR1)

Organism: Homo sapiens
Source: Harmonizome dataset NURSA Protein Complexes
Set type: protein complex
Association: protein-protein complex associations by identification of protein in complex recovered using IP-MS
Measurement: protein complex by immuno-precipitation followed by mass spectrometry

Genes (81):
BLM TUBA1C PCBP2 TUBB2A SSBP4 HSPA1L TUBB4B EIF4A1 RPLP0 CNOT1 TUBB6 HSP90AA1 G3BP2 TUBB C1QL4 LDB1 CARM1 HSPA5 G3BP1 HOOK3 RPS4Y1 HSPA2 CFAP54 EIF4ENIF1 RUVBL1
CEP97 RACGAP1 CPSF6 PARP1 TRIP13 LRCH3 BAIAP2L2 UEVLD PCBP3 EEF1A1 KIF2C HSPA8 PABPC4 SOWAHC ZNF318 AP3D1 NUCLEOLIN HSPA6 HSP90AB1 CCAR2 GTF2I DNM2 SMC2 SSBP3 RALBP1
ACTG2 CKMT1B MTA1 NIBAN2 PCBP1 TUBA3E NDRG1 CNN2 CAPRIN1 NCAPD3 RFX5 RAD51 RBBP7 HNRNPU RIF1 KIF23 C4B EEF1A2 VPS13C MRTFB CBL RUFY1 HSPA1B KCTD20 HEXIM1
VIM DIAPH2 REPS1 ACTG1 CCAR1 RUVBL2
